positive regulation of fatty acid oxidation
Rattus norvegicus, Gene Ontology annotations

Any process that activates or increases the frequency, rate or extent of fatty acid oxidation.

Identifier: GO:0046321
Synonyms: up regulation of fatty acid oxidation; up-regulation of fatty acid oxidation; upregulation of fatty acid oxidation
Parent terms: is a positive regulation of fatty acid metabolic process; is a regulation of fatty acid oxidation
Regulates: positively regulates fatty acid oxidation
Child terms with annotated genes: positive regulation of fatty acid beta-oxidation (12)
Aspect: biological process
Evidence codes: IBA biological aspect of ancestor; IDA direct assay; IEA electronic annotation; IMP mutant phenotype; ISO sequence orthology; ISS sequence or structural similarity; NAS non-traceable author statement

Genes annotated directly (11):
- C1qtnf2 (C1q and TNF related 2): acts upstream of or within, ISO
- Dgat1 (diacylglycerol O-acyltransferase 1): involved in, IMP PMID:23449193
- Gdf15 (growth differentiation factor 15): involved in, ISO
- Klhl25 (kelch-like family member 25): involved in, ISS; IBA; IEA; ISO
- Mlycd (malonyl-CoA decarboxylase): involved in, ISS; IEA; ISO
- Nucb2 (nucleobindin 2): involved in, IDA PMID:21828181
- Ppara (peroxisome proliferator activated receptor alpha): involved in, IEA; ISO
- Ppard (peroxisome proliferator-activated receptor delta): involved in, IMP PMID:19965574
- Pparg (peroxisome proliferator-activated receptor gamma): involved in, IMP PMID:18475159
- Ppargc1a (PPARG coactivator 1 alpha): involved in, IMP PMID:16139565; IMP PMID:23250358
- Prkaa1 (protein kinase AMP-activated catalytic subunit alpha 1): involved in, NAS PMID:11997383

Further genes annotated to more specific terms (12):
- ENSRNOG00000070329
- Fabp1 (fatty acid binding protein 1)
- Obp2a (odorant binding protein 2A)
- Irs1 (insulin receptor substrate 1)
- Plin5 (perilipin 5)
- Abcd1 (ATP binding cassette subfamily D member 1)
- Cpt1a (carnitine palmitoyltransferase 1A)
- Irs2 (insulin receptor substrate 2)
- Twist1 (twist family bHLH transcription factor 1)
- Mtln (mitoregulin)
- Abcd2 (ATP binding cassette subfamily D member 2)
- Akt2 (AKT serine/threonine kinase 2)
